Organism: Homo sapiens
Source: GeneSigDB
Tissue: Leukemia
Study organism: Human
Platform: affy_U133A
Source paper: PMID 18410693, TableS111

Genes (87):
- DDIT4L (DNA damage inducible transcript 4 like)
- APOOL (apolipoprotein O like)
- MSN (moesin)
- NPC2 (NPC intracellular cholesterol transporter 2)
- MPP1 (MAGUK p55 scaffold protein 1)
- HUWE1 (HECT, UBA and WWE domain containing E3 ubiquitin protein ligase 1)
- HMGN1P26 (high mobility group nucleosome binding domain 1 pseudogene 26)
- MARCHF5 (membrane associated ring-CH-type finger 5)
- RRP1B (ribosomal RNA processing 1B)
- ATP11C (ATPase phospholipid transporting 11C (ATP11C blood group))
- ABCB7 (ATP binding cassette subfamily B member 7)
- RBBP7 (RB binding protein 7, chromatin remodeling factor)
- MAML3 (mastermind like transcriptional coactivator 3)
- USP9X (ubiquitin specific peptidase 9 X-linked)
- HDAC6 (histone deacetylase 6)
- PHF3 (PHD finger protein 3)
- SH3BP2 (SH3 domain binding protein 2)
- PLP2 (proteolipid protein 2)
- HCCS (holocytochrome c synthase)
- IFNGR2 (interferon gamma receptor 2)
- ATRX (ATRX chromatin remodeler)
- MED12 (mediator complex subunit 12)
- UBQLN2 (ubiquilin 2)
- SH3BGRL (SH3 domain binding glutamate rich protein like)
- TCEAL1 (transcription elongation factor A like 1)
- MBTPS2 (membrane bound transcription factor peptidase, site 2)
- AL109749.1
- STX8 (syntaxin 8)
- IL6R (interleukin 6 receptor)
- WDR44 (WD repeat domain 44)
- RAB9A (RAB9A, member RAS oncogene family)
- VAMP7 (vesicle associated membrane protein 7)
- ARMCX1 (armadillo repeat containing X-linked 1)
- CALM1 (calmodulin 1)
- RNF113A (ring finger protein 113A)
- ATP6AP2 (ATPase H+ transporting accessory protein 2)
- WASHC2C (WASH complex subunit 2C)
- CCDC22 (CCC complex scaffolding subunit CCDC22)
- LTB4R (leukotriene B4 receptor)
- PIGP (phosphatidylinositol glycan anchor biosynthesis class P)
- ZXDB (zinc finger X-linked duplicated B)
- ALOX5 (arachidonate 5-lipoxygenase)
- NDE1 (nudE neurodevelopment protein 1)
- >50Parallel
- LAS1L (LAS1 like ribosome biogenesis factor)
- ZNF185 (zinc finger protein 185 with LIM domain)
- PHB1 (prohibitin 1)
- SPTSSA (serine palmitoyltransferase small subunit A)
- TCEAL4 (transcription elongation factor A like 4)
- UPF3B (UPF3B regulator of nonsense mediated mRNA decay)
- TCEAL3 (transcription elongation factor A like 3)
- SIRT1 (sirtuin 1)
- SCML2 (Scm polycomb group protein like 2)
- TAF9B (TATA-box binding protein associated factor 9b)
- CIDEB (cell death inducing DFFA like effector b)
- GPKOW (G-patch domain and KOW motifs)
- IPCEF1 (interaction protein for cytohesin exchange factors 1)
- HNRNPH2 (heterogeneous nuclear ribonucleoprotein H2)
- TLR1 (toll like receptor 1)
- FTSJ1 (FtsJ RNA 2'-O-methyltransferase 1)
- PUDP (pseudouridine 5'-phosphatase)
- MORC4 (MORC family CW-type zinc finger 4)
- MGAT4A (alpha-1,3-mannosyl-glycoprotein 4-beta-N-acetylglucosaminyltransferase A)
- RFLNB (refilin B)
- OGFRL1 (opioid growth factor receptor like 1)
- PABIR2 (PABIR family member 2)
- PRDX4 (peroxiredoxin 4)
- STAG2 (STAG2 cohesin complex component)
- SH3KBP1 (SH3 domain containing kinase binding protein 1)
- PIN4 (peptidylprolyl cis/trans isomerase, NIMA-interacting 4)
- PSMD10 (proteasome 26S subunit, non-ATPase 10)
- PGK1 (phosphoglycerate kinase 1)
- CUL4B (cullin 4B)
- MTMR1 (myotubularin related protein 1)
- MORC3 (MORC family CW-type zinc finger 3)
- PDHA1 (pyruvate dehydrogenase E1 subunit alpha 1)
- CANT1 (calcium activated nucleotidase 1)
- SMAGP (small cell adhesion glycoprotein)
- RBPJ (recombination signal binding protein for immunoglobulin kappa J region)
- UBE2A (ubiquitin conjugating enzyme E2 A)
- DOCK11 (dedicator of cytokinesis 11)
- SOD1 (superoxide dismutase 1)
- RPS6KA3 (ribosomal protein S6 kinase A3)
- EFNB1 (ephrin B1)
- DHRS4L2 (dehydrogenase/reductase 4 like 2)
- ZCCHC24 (zinc finger CCHC-type containing 24)
- PQBP1 (polyglutamine binding protein 1)

Signature: Leukemia_Kiiveri08_100genes_Hyperdiploid
Table S11 Top 100 chi-square probe sets selected for Hyperdiploid >50ÿ in parallel format
